microRNA set: GGUAAGA
Species: Arabidopsis thaliana
Database: miEAA, miRBase Seed family mature

microRNAs (1):
ath-miR844-5p
